WIF1 (Homo sapiens): relations recorded in curated interaction databases

WIF1 interacts with ADK (BioGRID) [PMID 33961781]; ADSL (BioGRID) [PMID 33961781]; AP3B1 (BioGRID) [PMID 33961781]; ARMT1 (BioGRID) [PMID 33961781]; AURKA (IntAct/BioGRID) [PMID 25640309]; CCDC6 (BioGRID) [PMID 33961781]; CKAP4 (BioGRID) [PMID 33961781]; CKAP5 (BioGRID) [PMID 33961781]; CPSF7 (BioGRID) [PMID 33961781]; CRADD (IntAct/BioGRID) [PMID 27107012]; CSTF3 (BioGRID) [PMID 33961781]; CTBP2 (BioGRID) [PMID 33961781]; CTSV (BioGRID) [PMID 33961781]; CWF19L1 (BioGRID) [PMID 33961781]; CYB5A (BioGRID) [PMID 33961781]; CYB5R3 (BioGRID) [PMID 33961781]; CYRIB (BioGRID) [PMID 33961781]; CYSRT1 (IntAct/BioGRID) [PMID 32296183]; DDX52 (BioGRID) [PMID 33961781]; DIS3 (BioGRID) [PMID 33961781]; DNM1L (BioGRID) [PMID 33961781]; DYRK1A (IntAct) [PMID 35914814]; EDC4 (BioGRID) [PMID 33961781]; EHD1 (BioGRID) [PMID 33961781]; EHD4 (BioGRID) [PMID 33961781].
WIF1 interacts with EMG1 (BioGRID) [PMID 33961781]; F11R (BioGRID) [PMID 33961781]; FGFR4 (IntAct/BioGRID) [PMID 25640309]; FKBP3 (BioGRID) [PMID 33961781]; GALE (BioGRID) [PMID 33961781]; GAMT (BioGRID) [PMID 33961781]; GCLM (BioGRID) [PMID 33961781]; GSTK1 (BioGRID) [PMID 33961781]; GTF2F1 (BioGRID) [PMID 33961781]; HCCS (BioGRID) [PMID 33961781]; HDGFL2 (BioGRID) [PMID 33961781]; HDLBP (BioGRID) [PMID 33961781]; HMOX2 (BioGRID) [PMID 33961781]; HSPA14 (BioGRID) [PMID 33961781]; ICOS (IntAct/BioGRID) [PMID 21988832]; IDH2 (BioGRID) [PMID 33961781]; IK (BioGRID) [PMID 33961781]; IL27 (BioGRID) [PMID 33961781]; IP6K1 (BioGRID) [PMID 33961781]; KRTAP10-3 (BioGRID) [PMID 25416956]; KRTAP10-8 (IntAct/BioGRID) [PMID 25416956, 32296183]; LARS2 (BioGRID) [PMID 33961781]; LETM1 (BioGRID) [PMID 33961781]; MAP1S (BioGRID) [PMID 33961781]; MAP2K1 (BioGRID) [PMID 33961781].
WIF1 interacts with MAPK3 (BioGRID) [PMID 33961781]; MBNL1 (BioGRID) [PMID 33961781]; MGME1 (BioGRID) [PMID 33961781]; MGST3 (BioGRID) [PMID 33961781]; MTCH2 (BioGRID) [PMID 33961781]; NAA10 (BioGRID) [PMID 33961781]; NAA15 (BioGRID) [PMID 33961781]; NAA50 (BioGRID) [PMID 33961781]; NAE1 (BioGRID) [PMID 33961781]; NDRG1 (BioGRID) [PMID 33961781]; NDUFA12 (BioGRID) [PMID 33961781]; NDUFB3 (BioGRID) [PMID 33961781]; NFS1 (BioGRID) [PMID 33961781]; NMD3 (BioGRID) [PMID 33961781]; NOMO1 (BioGRID) [PMID 33961781]; NT5C2 (BioGRID) [PMID 33961781]; NUP35 (BioGRID) [PMID 33961781]; OXSR1 (BioGRID) [PMID 33961781]; PBK (BioGRID) [PMID 33961781]; PDCD11 (BioGRID) [PMID 33961781]; PDS5A (BioGRID) [PMID 33961781]; PGRMC2 (BioGRID) [PMID 33961781]; PICALM (BioGRID) [PMID 33961781]; PIP4K2C (BioGRID) [PMID 33961781]; PNPT1 (BioGRID) [PMID 33961781].
WIF1 interacts with POLR1E (BioGRID) [PMID 33961781]; POLR1G (BioGRID) [PMID 33961781]; PPME1 (BioGRID) [PMID 33961781]; PPP1R12A (BioGRID) [PMID 33961781]; PPP1R8 (BioGRID) [PMID 33961781]; PPP2R5D (BioGRID) [PMID 33961781]; PRPF40A (BioGRID) [PMID 33961781]; PRPS1 (BioGRID) [PMID 33961781]; PRPSAP2 (BioGRID) [PMID 33961781]; PTPN1 (BioGRID) [PMID 33961781]; PTRH2 (BioGRID) [PMID 33961781]; RAB13 (BioGRID) [PMID 33961781]; RAB5A (BioGRID) [PMID 33961781]; RAB5B (BioGRID) [PMID 33961781]; RAB8A (BioGRID) [PMID 33961781]; RB1CC1 (IntAct/BioGRID) [PMID 25640309]; RBM15 (BioGRID) [PMID 33961781]; RBM25 (BioGRID) [PMID 33961781]; RBM26 (BioGRID) [PMID 33961781]; RDH11 (BioGRID) [PMID 33961781]; RECQL (BioGRID) [PMID 33961781]; RFC1 (BioGRID) [PMID 33961781]; RMDN1 (BioGRID) [PMID 33961781]; RNF40 (BioGRID) [PMID 33961781]; RPL37 (BioGRID) [PMID 21988832].
WIF1 interacts with RPRD1B (BioGRID) [PMID 33961781]; SF3A1 (BioGRID) [PMID 33961781]; SFXN1 (BioGRID) [PMID 33961781]; SGPL1 (BioGRID) [PMID 33961781]; SH3BP1 (BioGRID) [PMID 33961781]; SH3GLB1 (BioGRID) [PMID 33961781]; SMCHD1 (BioGRID) [PMID 33961781]; SNCG (BioGRID) [PMID 33961781]; SNX1 (BioGRID) [PMID 33961781]; SNX3 (BioGRID) [PMID 33961781]; SNX6 (BioGRID) [PMID 33961781]; SPATS2 (BioGRID) [PMID 33961781]; STAM (BioGRID) [PMID 33961781]; STK24 (BioGRID) [PMID 33961781]; SUPT5H (BioGRID) [PMID 33961781]; SUPV3L1 (BioGRID) [PMID 33961781]; SYMPK (BioGRID) [PMID 33961781]; SYNJ2BP (BioGRID) [PMID 33961781]; TBL2 (BioGRID) [PMID 33961781]; TBL3 (BioGRID) [PMID 33961781]; TBRG4 (BioGRID) [PMID 33961781]; TERF2 (BioGRID) [PMID 33961781]; TFCP2 (BioGRID) [PMID 33961781]; TLN1 (BioGRID) [PMID 33961781]; TOMM22 (BioGRID) [PMID 33961781].
WIF1 interacts with TOMM40 (BioGRID) [PMID 33961781]; TRIP10 (BioGRID) [PMID 33961781]; TRMT1 (BioGRID) [PMID 33961781]; TSFM (BioGRID) [PMID 33961781]; TTLL12 (BioGRID) [PMID 33961781]; TXLNA (BioGRID) [PMID 33961781]; U2SURP (BioGRID) [PMID 33961781]; UBLCP1 (BioGRID) [PMID 33961781]; UBTF (BioGRID) [PMID 33961781]; UBXN7 (BioGRID) [PMID 33961781]; UFL1 (BioGRID) [PMID 33961781]; UQCRQ (BioGRID) [PMID 33961781]; USO1 (BioGRID) [PMID 33961781]; VAPB (BioGRID) [PMID 33961781]; WNT1 (BioGRID) [PMID 19174556]; WNT11 (IntAct) [PMID 19755491, 22986341]; WNT5A (IntAct) [PMID 19755491, 26342861]; WNT7A (IntAct) [PMID 19755491, 22986341, 26342861]; YAP1 (BioGRID) [PMID 33961781]; ZFR (BioGRID) [PMID 33961781]; ZMPSTE24 (BioGRID) [PMID 33961781].